# Multiple Myeloma

Organism: Homo sapiens
Source: Enrichr library Elsevier Pathway Collection
Set type: genes taking part in a curated pathway
Resource: http://www.transgene.ru/disease-pathways/

Genes (121):
- IL6 (interleukin 6)
- ITGB2 (integrin subunit beta 2)
- STAT1 (signal transducer and activator of transcription 1)
- TRADD (TNFRSF1A associated via death domain)
- EP300 (EP300 lysine acetyltransferase)
- RPS6 (ribosomal protein S6)
- BCL2L1 (BCL2 like 1)
- PTPN11 (protein tyrosine phosphatase non-receptor type 11)
- IL6ST (interleukin 6 cytokine family signal transducer)
- MAFB (MAF bZIP transcription factor B)
- TRAF3 (TNF receptor associated factor 3)
- TNFRSF13C (TNF receptor superfamily member 13C)
- FGR (FGR proto-oncogene, Src family tyrosine kinase)
- MAML1 (mastermind like transcriptional coactivator 1)
- MTOR (mechanistic target of rapamycin kinase)
- MAPK3 (mitogen-activated protein kinase 3)
- EIF4EBP1 (eukaryotic translation initiation factor 4E binding protein 1)
- CDKN1B (cyclin dependent kinase inhibitor 1B)
- CXCR4 (C-X-C motif chemokine receptor 4)
- ERBB4 (erb-b2 receptor tyrosine kinase 4)
- EIF4E (eukaryotic translation initiation factor 4E)
- E2F1 (E2F transcription factor 1)
- KDR (kinase insert domain receptor)
- JAK1 (Janus kinase 1)
- RBPJ (recombination signal binding protein for immunoglobulin kappa J region)
- BAX (BCL2 associated X, apoptosis regulator)
- FOS (Fos proto-oncogene, AP-1 transcription factor subunit)
- DKK1 (dickkopf Wnt signaling pathway inhibitor 1)
- MADCAM1 (mucosal vascular addressin cell adhesion molecule 1)
- JUN (Jun proto-oncogene, AP-1 transcription factor subunit)
- SH2B1 (SH2B adaptor protein 1)
- TNFSF13 (TNF superfamily member 13)
- NFKBIA (NFKB inhibitor alpha)
- RIPK1 (receptor interacting serine/threonine kinase 1)
- TP73 (tumor protein p73)
- TRAF5 (TNF receptor associated factor 5)
- SHC1 (SHC adaptor protein 1)
- RAF1 (Raf-1 proto-oncogene, serine/threonine kinase)
- ICAM1 (intercellular adhesion molecule 1)
- PLCB1 (phospholipase C beta 1)
- TP53 (tumor protein p53)
- PTK2B (protein tyrosine kinase 2 beta)
- NSD2 (nuclear receptor binding SET domain protein 2)
- RPS6KB1 (ribosomal protein S6 kinase B1)
- IL3 (interleukin 3)
- PDCD4 (programmed cell death 4)
- FN1 (fibronectin 1)
- ADAM17 (ADAM metallopeptidase domain 17)
- APAF1 (apoptotic peptidase activating factor 1)
- MAP2K4 (mitogen-activated protein kinase kinase 4)
- MAPK8 (mitogen-activated protein kinase 8)
- CCND3 (cyclin D3)
- RB1 (RB transcriptional corepressor 1)
- CDK4 (cyclin dependent kinase 4)
- FGFR3 (fibroblast growth factor receptor 3)
- TNFRSF1A (TNF receptor superfamily member 1A)
- CDKN2C (cyclin dependent kinase inhibitor 2C)
- KRAS (KRas proto-oncogene, GTPase)
- STAT3 (signal transducer and activator of transcription 3)
- TNFSF11 (TNF superfamily member 11)
- CDK6 (cyclin dependent kinase 6)
- JAG2 (jagged canonical Notch ligand 2)
- VEGFA (vascular endothelial growth factor A)
- MAP3K1 (mitogen-activated protein kinase kinase kinase 1)
- MAP3K7 (mitogen-activated protein kinase kinase kinase 7)
- IL6R (interleukin 6 receptor)
- TNF (tumor necrosis factor)
- MAF (MAF bZIP transcription factor)
- CD40 (CD40 molecule)
- BIRC5 (baculoviral IAP repeat containing 5)
- CASP9 (caspase 9)
- JAG1 (jagged canonical Notch ligand 1)
- TNIP1 (TNFAIP3 interacting protein 1)
- TNFSF13B (TNF superfamily member 13b)
- BRAF (B-Raf proto-oncogene, serine/threonine kinase)
- AKT1 (AKT serine/threonine kinase 1)
- MAP3K14 (mitogen-activated protein kinase kinase kinase 14)
- HCK (HCK proto-oncogene, Src family tyrosine kinase)
- DEPTOR (DEP domain containing MTOR interacting protein)
- EGFR (epidermal growth factor receptor)
- VCAM1 (vascular cell adhesion molecule 1)
- MCL1 (MCL1 apoptosis regulator, BCL2 family member)
- MAPK1 (mitogen-activated protein kinase 1)
- SOS1 (SOS Ras/Rac guanine nucleotide exchange factor 1)
- CCND1 (cyclin D1)
- MAP2K2 (mitogen-activated protein kinase kinase 2)
- BAD (BCL2 associated agonist of cell death)
- LTB (lymphotoxin beta)
- SDC1 (syndecan 1)
- TNFRSF13B (TNF receptor superfamily member 13B)
- ITGA4 (integrin subunit alpha 4)
- TNFRSF17 (TNF receptor superfamily member 17)
- JAK2 (Janus kinase 2)
- BIRC2 (baculoviral IAP repeat containing 2)
- TRAF2 (TNF receptor associated factor 2)
- IGF1 (insulin like growth factor 1)
- HGF (hepatocyte growth factor)
- CDKN1A (cyclin dependent kinase inhibitor 1A)
- FGF2 (fibroblast growth factor 2)
- MYC (MYC proto-oncogene, bHLH transcription factor)
- BCL2 (BCL2 apoptosis regulator)
- LTBR (lymphotoxin beta receptor)
- GRB2 (growth factor receptor bound protein 2)
- NOTCH1 (notch receptor 1)
- IGF1R (insulin like growth factor 1 receptor)
- MUC1 (mucin 1, cell surface associated)
- FOXO3 (forkhead box O3)
- MET (MET proto-oncogene, receptor tyrosine kinase)
- TYK2 (tyrosine kinase 2)
- SRC (SRC proto-oncogene, non-receptor tyrosine kinase)
- TRAF6 (TNF receptor associated factor 6)
- HBEGF (heparin binding EGF like growth factor)
- CCND2 (cyclin D2)
- HIF1A (hypoxia inducible factor 1 subunit alpha)
- IRS1 (insulin receptor substrate 1)
- CYLD (CYLD lysine 63 deubiquitinase)
- PDPK1 (3-phosphoinositide dependent protein kinase 1)
- HES1 (hes family bHLH transcription factor 1)
- TNFRSF11B (TNF receptor superfamily member 11b)
- CXCL12 (C-X-C motif chemokine ligand 12)
- TNFRSF11A (TNF receptor superfamily member 11a)
